Organism: Danio rerio
Source: Alliance of Genome Resources disease annotations
Evidence codes: IEA electronic annotation

Associated genes (2):
- mdh1ab (malate dehydrogenase 1Ab, NAD (soluble)): implicated via orthology, IEA based on MDH1 (Hsa)
- mdh1aa (malate dehydrogenase 1Aa, NAD (soluble)): implicated via orthology, IEA based on MDH1 (Hsa)

Disease: developmental and epileptic encephalopathy 88
A developmental and epileptic encephalopathy that has material basis in homozygous or compound heterozygous mutation in the MDH1 gene on chromosome 2p15.
Identifier: DOID:0112222
Synonyms: DEE88; early infantile epileptic encephalopathy 88; EIEE88
Parent terms: is a early infantile epileptic encephalopathy; is a autosomal recessive disease; is a developmental and epileptic encephalopathy
